Phenotype: metal resistance: increased (zinc sulfate)
Species: Saccharomyces cerevisiae S288C
Database: Saccharomyces Genome Database phenotype annotations
Parent terms: is a metal resistance: increased

Genes whose perturbation gives this phenotype (61):
- ESL2 (Esl2p): overexpression, systematic mutation set, abrogates toxicity PMID:27693355
- LSG1 (ribosome biogenesis GTPase LSG1): overexpression, systematic mutation set, abrogates toxicity PMID:27693355
- GEF1 (Gef1p): overexpression, systematic mutation set, abrogates toxicity PMID:27693355
- ZAP1 (Zap1p): null, classical genetics, zinc tolerant relative to wt cells PMID:33872833
- SSY1 (Ssy1p): overexpression, systematic mutation set, abrogates toxicity PMID:27693355
- RHO5 (Rho family GTPase RHO5): overexpression, systematic mutation set, abrogates toxicity PMID:27693355
- ADR1 (DNA-binding transcription factor ADR1): overexpression, systematic mutation set, abrogates toxicity PMID:27693355
- MTM1 (Mtm1p): null, classical genetics, strong zinc tolerance relative to wt cells PMID:33872833
- RGA1 (GTPase-activating protein RGA1): overexpression, systematic mutation set, abrogates toxicity PMID:27693355
- SET4 (Set4p): overexpression, systematic mutation set, abrogates toxicity PMID:27693355
- EXO1 (Rad2 family nuclease EXO1): overexpression, systematic mutation set, abrogates toxicity PMID:27693355
- BOI2 (Boi2p): overexpression, systematic mutation set, abrogates toxicity PMID:27693355
- YCK3 (casein kinase YCK3): overexpression, systematic mutation set, abrogates toxicity PMID:27693355
- ERG11 (sterol 14-demethylase): overexpression, systematic mutation set, abrogates toxicity PMID:27693355
- ZRT1 (high-affinity Zn(2+) transporter ZRT1): null, classical genetics, zinc tolerant relative to wt cells PMID:33872833
- CIK1 (Cik1p): overexpression, systematic mutation set, abrogates toxicity PMID:27693355
- ILV1 (threonine ammonia-lyase ILV1): overexpression, systematic mutation set, abrogates toxicity PMID:27693355
- CDC12 (septin CDC12): overexpression, systematic mutation set, abrogates toxicity PMID:27693355
- MPH1 (3'-5' DNA helicase): overexpression, systematic mutation set, abrogates toxicity PMID:27693355
- SWH1 (oxysterol-binding protein related protein SWH1): overexpression, systematic mutation set, abrogates toxicity PMID:27693355
- PAP1 (polynucleotide adenylyltransferase PAP1): overexpression, systematic mutation set, abrogates toxicity PMID:27693355
- SPC110 (Spc110p): overexpression, systematic mutation set, abrogates toxicity PMID:27693355
- PUS4 (pseudouridine synthase PUS4): overexpression, systematic mutation set, abrogates toxicity PMID:27693355
- MNN2 (alpha-1,2-mannosyltransferase MNN2): overexpression, systematic mutation set, abrogates toxicity PMID:27693355
- CUE2 (Cue2p): overexpression, systematic mutation set, abrogates toxicity PMID:27693355
- TPK2 (cAMP-dependent protein kinase catalytic subunit TPK2): overexpression, systematic mutation set, abrogates toxicity PMID:27693355
- ROX1 (Rox1p): overexpression, systematic mutation set, abrogates toxicity PMID:27693355
- SLI15 (Sli15p): overexpression, systematic mutation set, abrogates toxicity PMID:27693355
- THI7 (thiamine transporter THI7): overexpression, systematic mutation set, abrogates toxicity PMID:27693355
- BUD2 (GTPase-activating protein BUD2): overexpression, systematic mutation set, abrogates toxicity PMID:27693355
- FRK1 (protein kinase FRK1): overexpression, systematic mutation set, abrogates toxicity PMID:27693355
- CAT8 (DNA-binding transcription factor CAT8): overexpression, systematic mutation set, abrogates toxicity PMID:27693355
- HAP4 (transcription factor HAP4): overexpression, systematic mutation set, abrogates toxicity PMID:27693355
- BUD27 (prefoldin-like protein): overexpression, systematic mutation set, abrogates toxicity PMID:27693355
- YUR1 (mannosyltransferase YUR1): overexpression, systematic mutation set, abrogates toxicity PMID:27693355
- SAP1 (putative AAA family ATPase SAP1): overexpression, systematic mutation set, abrogates toxicity PMID:27693355
- GRR1 (SCF ubiquitin ligase complex subunit GRR1): overexpression, systematic mutation set, abrogates toxicity PMID:27693355
- PBP2 (telomere maintenance protein PBP2): overexpression, systematic mutation set, abrogates toxicity PMID:27693355
- CHO2 (phosphatidylethanolamine N-methyltransferase): overexpression, systematic mutation set, abrogates toxicity PMID:27693355
- RMD8 (Rmd8p): overexpression, systematic mutation set, abrogates toxicity PMID:27693355
- SAM3 (bifunctional polyamine/amino acid permease SAM3): overexpression, systematic mutation set, abrogates toxicity PMID:27693355
- PHO87 (SPX domain-containing inorganic phosphate transporter): overexpression, systematic mutation set, abrogates toxicity PMID:27693355
- PSP1 (Psp1p): overexpression, systematic mutation set, abrogates toxicity PMID:27693355
- CDC6 (AAA family ATPase CDC6): overexpression, systematic mutation set, abrogates toxicity PMID:27693355
- HRD3 (ubiquitin ligase complex subunit HRD3): overexpression, systematic mutation set, abrogates toxicity PMID:27693355
- RBS1 (Rbs1p): overexpression, systematic mutation set, abrogates toxicity PMID:27693355
- ICS2 (Ics2p): overexpression, systematic mutation set, abrogates toxicity PMID:27693355
- MRPL10 (mitochondrial 54S ribosomal protein uL15m MRPL10): overexpression, systematic mutation set, abrogates toxicity PMID:27693355
- URE2 (glutathione peroxidase): overexpression, systematic mutation set, abrogates toxicity PMID:27693355
- SED5 (t-SNARE syntaxin): overexpression, systematic mutation set, abrogates toxicity PMID:27693355
- KAP120 (karyopherin KAP120): overexpression, systematic mutation set, abrogates toxicity PMID:27693355
- VPS27 (ESCRT-0 subunit protein VPS27): overexpression, systematic mutation set, abrogates toxicity PMID:27693355
- AAG1 (TORC1-signaling effector AAG1): overexpression, systematic mutation set, abrogates toxicity PMID:27693355
- SAP185 (Sap185p): overexpression, systematic mutation set, abrogates toxicity PMID:27693355
- SNT1 (Snt1p): overexpression, systematic mutation set, abrogates toxicity PMID:27693355
- DUR12 (bifunctional urea carboxylase/allophanate hydrolase): overexpression, systematic mutation set, abrogates toxicity PMID:27693355
- TEA1 (Tea1p): overexpression, systematic mutation set, abrogates toxicity PMID:27693355
- PPZ2 (salt homeostasis regulator): overexpression, systematic mutation set, abrogates toxicity PMID:27693355
- SSK1 (mitogen-activated protein kinase kinase kinase SSK1): overexpression, systematic mutation set, abrogates toxicity PMID:27693355
- MSG5 (tyrosine/serine/threonine protein phosphatase MSG5): overexpression, systematic mutation set, abrogates toxicity PMID:27693355
- YLR152C (uncharacterized protein): overexpression, systematic mutation set, abrogates toxicity PMID:27693355
